Disease: non-syndromic X-linked intellectual disability 1
Species: Caenorhabditis elegans
Database: Alliance of Genome Resources disease annotations
Description: A non-syndromic X-linked intellectual disability characterized by moderate to severe intellectual disability in males and varying levels of intellectual disability in females that has material basis in hemizygous or heterozygous mutation in the IQSEC2 gene on chromosome Xp11.22.
Identifier: DOID:0112038
Synonyms: INTELLECTUAL DISABILITY, X-LINKED 1; MRX; MRX1; MRX18; MRX78; XLID1
Parent terms: is a non-syndromic X-linked intellectual disability; is a X-linked dominant disease
Evidence codes: IEA electronic annotation; IMP mutant phenotype

Associated genes (2):
- bris-1 (SEC7 domain-containing protein): implicated via orthology, IEA based on IQSEC2 (Hsa)
- alr-1 (Homeobox ARX homolog alr-1): implicated, IMP (oy42) PMID:21368126; IMP (ok545) PMID:21368126; IMP (oy56) PMID:21368126
